# PhyR/EcfG-2 iModulon

Organism: Bradyrhizobium diazoefficiens USDA 110
Source: iModulonDB, dataset modulome
Method: independent component analysis of an RNA expression compendium
Expression variance explained: 0.11%

Member genes:
- blr1618
- bll7795
- bsl5034
- bll3764
- bsl1965
- blr0028
- bsr7796
- blr7797
- bll4293
- bll8295
- blr1196
- bll7272
- bll0976
- bsl8092

Regulator: PhyR
Function: Thermal and dessication stress related response
Category: Stress
Overlap with the known regulon: precision 36%, recall 14%
